# nephrogenic diabetes insipidus

Organism: Caenorhabditis elegans
Source: Alliance of Genome Resources disease annotations
Evidence codes: IEA electronic annotation

A diabetes insipidus that is characterized by a complete or partial resistance of the kidneys to vasopressin (ADH).

Associated genes (20):
- mec-10 (Degenerin mec-10): implicated via orthology, IEA based on Scnn1a (Rno)
- ntr-1 (G-protein coupled receptors family 1 profile domain-containing protein;Nematocin receptor 1): implicated via orthology, IEA based on AVPR2 (Hsa), Avpr2 (Mmu)
- unc-8 (Degenerin unc-8): implicated via orthology, IEA based on Scnn1a (Rno)
- aqp-3 (Aquaporin-3): implicated via orthology, IEA based on Aqp3 (Mmu)
- aqp-7 (Aquaporin-9): implicated via orthology, IEA based on Aqp3 (Mmu)
- unc-105 (Degenerin-like protein unc-105): implicated via orthology, IEA based on Scnn1a (Rno)
- mec-4 (Degenerin mec-4): implicated via orthology, IEA based on Scnn1a (Rno)
- rfp-1 (E3 ubiquitin-protein ligase bre-1): marker via orthology, IEA based on Rnf40 (Rno)
- pgrn-1 (Granulins domain-containing protein): implicated via orthology, IEA based on Grn (Mmu)
- clh-3 (Chloride channel protein;Chloride channel protein clh-3): implicated via orthology, IEA based on Clcnka (Mmu)
- asic-2 (Degenerin-like protein asic-2): implicated via orthology, IEA based on Scnn1a (Rno)
- aqp-2 (Aquaporin-9): implicated via orthology, IEA based on Aqp3 (Mmu)
- deg-1 (Degenerin deg-1): implicated via orthology, IEA based on Scnn1a (Rno)
- del-4 (Amiloride-sensitive sodium channel): implicated via orthology, IEA based on Scnn1a (Rno)
- stim-1 (Stromal interaction molecule 1): implicated via orthology, IEA based on Stim1 (Rno)
- del-1 (Amiloride-sensitive sodium channel subunit alpha;Degenerin del-1): implicated via orthology, IEA based on Scnn1a (Rno)
- ntr-2 (Nematocin receptor 2): implicated via orthology, IEA based on AVPR2 (Hsa), Avpr2 (Mmu)
- sir-2.1 (NAD-dependent protein deacetylase sir-2.1): implicated via orthology, IEA based on Sirt1 (Mmu)
- abts-1 (Anion exchange protein): implicated via orthology, IEA based on Slc4a4 (Rno)
- asic-1 (Degenerin-like protein asic-1): implicated via orthology, IEA based on Scnn1a (Rno)

Identifier: DOID:12387
Synonyms: acquired nephrogenic diabetes insipidus; ADH-Resistant Diabetes Insipidus; Congenital Nephrogenic Diabetes Insipidus; Diabetes Insipidus Renalis; NDI; vasopressin-resistant diabetes insipidus
Parent terms: is a kidney disease; is a diabetes insipidus
Child terms with annotated genes: X-linked nephrogenic diabetes insipidus (2)
